# Weyers acrofacial dysostosis

Organism: Homo sapiens
Source: Enrichr library Rare Diseases AutoRIF ARCHS4 Predictions
Set type: genes associated with a disease
Resource: https://amp.pharm.mssm.edu/geneshot/

Genes (200):
A1BG, ABCA13, ABCA6, ABCB11, AC026348.1, ACSM2A, ACSM2B, ADGB, ADH4, AFM, AGBL2, AGXT, AKAP14, ANGPTL3, ANKRD66, AOX1, APOBEC4, APOF, ARMC3, BBOF1, C11orf16, C11orf97, C1orf87, C3P1, C6,
C6orf118, C7orf57, C8A, C8B, C9, CAPSL, CC2D2A, CCDC146, CCDC190, CCDC33, CCDC40, CCDC81, CDHR3, CEP126, CEP162, CETN2, CFAP100, CFAP126, CFAP144, CFAP157, CFAP206, CFAP221, CFAP276, CFAP43, CFAP44,
CFAP45, CFAP46, CFAP52, CFAP53, CFAP57, CFAP65, CFAP70, CFAP91, CFH, CFHR3, CFHR4, CFHR5, CHST9, CIBAR2, CIMAP3, CIMIP1, CLIC6, CLXN, CNGA4, CPLANE1, CSNK1A1, CYP2C8, CYP2C9, CYP2E1, CYP4A11,
DCDC1, DDR2, DENND2B, DNAAF1, DNAH10, DNAH11, DNAH12, DNAH2, DNAH3, DNAH5, DNAH6, DNAH7, DNAH9, DNAI1, DNAI3, DNALI1, DRC1, DRC3, DST, DTHD1, DYDC2, DYNC2H1, DYNLRB2, DZIP1L, ECT2L,
EFCAB6, EFHC1, EHBP1, F9, FAM216B, FAM229B, FAM47E, FAM81B, FANK1, FER, FHAD1, FMO3, FRMPD2, FYB2, HOATZ, HPX, HYDIN, IFT172, IFT38, IFT81, INTU, IQUB, ITIH1, ITIH4, KIAA2012,
KMT2C, LDLRAD1, LRP6, LRRC23, LRRC46, LRRC71, LRRIQ1, MAP3K19, MAT1A, MBL2, MDH1B, MLF1, MORN2, MORN5, MPDZ, MS4A8, MTND4P20, NEK10, NEK11, NME5, NPHP1, NWD1, ODAD1, ODAD2, PCM1,
PIERCE1, PLEKHA5, PLEKHS1, PLG, PROS1, PTPN13, PTPRG, RALGAPA1, RDH16, REV3L, RFX3, RIBC1, ROPN1L, RP11-467J12.4, RSPH1, RSPH4A, SAXO2, SERPINA10, SGCE, SLC25A47, SLC2A10, SNTN, SPA17, SPAG16, SPAG17,
SPAG6, SPATA18, SPATA6, SPEF1, SPEF2, SRD5A2, STK33, STOML3, TCTN1, TCTN2, TEKT1, TEX9, TMEM231, TMEM232, TMEM67, TOGARAM2, TPPP3, TSPAN19, TTLL9, UBXN10, VWA3A, VWA3B, WDR38, ZBBX, ZMYND10
